lysosomal acid lipase deficiency
Danio rerio, Alliance of Genome Resources disease annotations

A lipid storage disease characterized by dyslipidemia and accumulation of cholesteryl esters and triglycerides within various organs that has material basis in homozygous or compound heterozygous mutation in the LIPA gene on chromosome 10q23.31.

Identifier: DOID:0080217
Synonyms: acid cholesteryl ester hydrolase deficiency, type 2; acid lipase disease; CESD; cholesterol ester hydrolase deficiency; LAL-D; LAL deficiency
Parent terms: is a autosomal recessive disease; is a lipid storage disease
Child terms with annotated genes: Wolman disease (1); cholesterol ester storage disease (2)
Evidence codes: IEA electronic annotation

Associated genes (1):
- lipf (lipase F, gastric type): implicated via orthology, IEA based on Lipa (Mmu)

Further genes annotated to more specific terms (1):
tspo
